microRNA set: positive regulation of double-strand break repair via nonhomologous end joining (GO:2001034)
Species: Mus musculus
Database: miEAA, GO Annotations indirect mature

microRNAs (12):
- mmu-miR-129-5p
- mmu-miR-136-5p
- mmu-miR-19b-3p
- mmu-miR-301b-3p
- mmu-miR-324-3p
- mmu-miR-466d-5p
- mmu-miR-466i-5p
- mmu-miR-466k
- mmu-miR-466l-5p
- mmu-miR-541-5p
- mmu-miR-590-3p
- mmu-miR-709
